GO term: rRNA transcription
Species: Candida tropicalis MYA-3404
Database: Gene Ontology annotations
Description: The synthesis of ribosomal RNA (rRNA), any RNA that forms part of the ribosomal structure, from a DNA template.
Identifier: GO:0009303
Parent terms: is a DNA-templated transcription; is a rRNA metabolic process
Aspect: biological process
Evidence codes: IEA electronic annotation

Genes annotated directly (3):
- FHL1 (Fhl1p): acts upstream of or within, IEA
- TBF1 (Tbf1p): acts upstream of or within, IEA
- TOR1 (phosphatidylinositol kinase-related protein kinase): acts upstream of or within, IEA
